Organism: Homo sapiens
Source: Harmonizome dataset CCLE Cell Line Gene CNV Profiles
Set type: cell line
Association: gene-cell line associations by copy number variation of gene across cell lines
Measurement: copy number variation by microarray

High copy number (14):
RRP7BP, SERHL2, CYP2D6, CYP2D7, NDUFA6-DT, KLHL1, ARHGEF10, SLC9A9, IFNA16, IFNA10, LINC00298, TEC, SFTPA2, NUTM2D

Low copy number (40):
- ZDHHC11 (zDHHC palmitoyltransferase 11)
- CACNA1G (calcium voltage-gated channel subunit alpha1 G)
- KCNK5 (potassium two pore domain channel subfamily K member 5)
- LOC727924
- POU6F2 (POU class 6 homeobox 2)
- ATG10 (autophagy related 10)
- SCAPER (S-phase cyclin A associated protein in the ER)
- LUZP1 (leucine zipper protein 1)
- MIR548AC (microRNA 548ac)
- GPIHBP1 (glycosylphosphatidylinositol anchored high density lipoprotein binding protein 1)
- C8orf34 (chromosome 8 open reading frame 34)
- MIR548H4 (microRNA 548h-4)
- MDFI (MyoD family inhibitor)
- ACAD11 (acyl-CoA dehydrogenase family member 11)
- NPHP3-ACAD11 (NPHP3-ACAD11 readthrough (NMD candidate))
- ARHGAP19-SLIT1 (ARHGAP19-SLIT1 readthrough (NMD candidate))
- IRAG1 (inositol 1,4,5-triphosphate receptor associated 1)
- OR5P3 (olfactory receptor family 5 subfamily P member 3)
- MIR4436A (microRNA 4436a)
- AGAP6 (ArfGAP with GTPase domain, ankyrin repeat and PH domain 6)
- GNB1L (G protein subunit beta 1 like)
- RTL10 (retrotransposon Gag like 10)
- FARS2 (phenylalanyl-tRNA synthetase 2, mitochondrial)
- TBL1X (transducin beta like 1 X-linked)
- CBR3-AS1 (CBR3 antisense RNA 1)
- FBLN1 (fibulin 1)
- KLF12 (KLF transcription factor 12)
- LNX2 (ligand of numb-protein X 2)
- HBS1L (HBS1 like translational GTPase)
- SLIT1 (slit guidance ligand 1)
- MXI1 (MAX interactor 1, dimerization protein)
- MUC20 (mucin 20, cell surface associated)
- RIN3 (Ras and Rab interactor 3)
- OR5E1P (olfactory receptor family 5 subfamily E member 1 pseudogene)
- LOC283299 (uncharacterized LOC283299)
- MYH9 (myosin heavy chain 9)
- NBEAL1 (neurobeachin like 1)
- MIR570 (microRNA 570)
- OR4N4 (olfactory receptor family 4 subfamily N member 4)
- LCE3B (late cornified envelope 3B)

Set: HS604T
disease: lymphoma; Hodgkins disease (Cell Line Ontology, CLO_0004018)
